Organism: Mus musculus
Source: miEAA, miRTarBase mature

microRNAs (1):
mmu-miR-340-5p

microRNA set: Ugdh
